Organism: Caenorhabditis elegans
Source: Alliance of Genome Resources curated wild-type expression

Genes expressed here (11):
- lev-8 (AcetylCholine Receptor): (Nematoda Life Stage, in situ reporter) PMID:15773900
- inx-13 (Innexin): (Nematoda Life Stage, in situ reporter) PMID:19621339
- wrt-6 (Warthog protein 6 N-product): (Nematoda Life Stage, in situ reporter) PMID:10523520
- inx-8 (Innexin-8): (Nematoda Life Stage, in situ reporter) PMID:19621339
- inx-12 (Innexin-12): (Nematoda Life Stage, in situ reporter) PMID:19621339
- npr-10 (G-protein coupled receptors family 1 profile domain-containing protein): (Nematoda Life Stage, in situ reporter) PMID:34465863
- ets-4 (Transcription factor ets-4): (Nematoda Life Stage, in situ reporter) PMID:11175356
- dpy-31 (Zinc metalloproteinase dpy-31): (Nematoda Life Stage, in situ reporter) PMID:20109220
- ptr-10 (SSD domain-containing protein): (Nematoda Life Stage, in situ reporter) PMID:18508862
- pnc-1 (nicotinamidase): (Nematoda Life Stage, in situ reporter) PMID:24753121
- itx-1 (InTestinal NeureXin-like): (Nematoda Life Stage, in situ reporter) PMID:21055481

Structure: ILsoDR
Inner labial socket
Identifier: WBbt:0004519
Parent terms: is a IL socket cell; part of IL sensillum dorsal right; part of anterior ganglion (ant)
